Transcription factor: ZNF845 (zinc finger protein 845)
Species: Homo sapiens
Database: ChEA3 tissue library, lymphatic
Content: genes co-expressed with the factor in samples of this tissue

Co-expressed genes (300):
OSGEPL1, METTL15, OAZ3, PDXDC2P, STXBP4, RP11-484L7.1, ARK2N, RP11-295P9.13, PARG, ZNF765, WDR89, SUGT1P3, TRIM17, TPTE2P2, CREB1, TPTE2P5, FBXO24, SNUPN, CSNK1G1, RP11-495P10.10, CCDC148, RP11-274B21.13, HLA-L, SLC25A51, RPL23AP53,
NKAPP1, NOL10, API5, ZNF718, VMA12, ERICH6, POLR1HASP, KCNJ13, ZNF345, RP1-283E3.4, TMF1, SHQ1, SCAMP1, RP11-646I6.3, CASP8AP2, RP11-458D21.5, WRN, ZNF761, LINC00680, BMS1P4, TTBK2, DCP1A, ZNF550, CDC42EP3, PARGP1,
PDZK1P1, C3orf38, TSTD3P, BMS1P2, RP11-84A14.6, IFT38, XX-CR54.1, RP11-15H20.8, KIF27, FER1L5, WHAMMP3, DET1, RP11-27I1.4, ZFP90, EEF1DP2, SERGEF, BMS1P7, STPG4, TIMM23B, RP11-453E17.3, GNRHR, ZNF518A, SMURF2P1, SYNJ2BP-COX16, ZNF773,
ARMH4, CCDC150P1, GANC, RP11-848P1.9, VDAC1P8, RP11-574E24.3, ZNF525, MRPS31P4, TIRAP, RP11-119D9.4, PDPK2P, PDPR, MTERF1, SLC68A1, ORAI3, RP5-1063M23.3, RP11-104G3.2, RP11-353N4.5, SUGT1, PPP1R2, MISFA, ZC3H10, RPL23AP34, RP11-262H14.11, CCDC192,
STRIP1, RBBP4P2, GOLGA8M, ESRRAP2, IFT70B, OR2C3, RP11-505K9.4, WASHC2EP, RP11-343C2.9, LINC00674, TUBA3E, ENPP7P4, OBI1, AC093642.5, MRPL35P3, GTF2IP7, RP11-382B18.5, RP11-177B4.1, RP11-504P24.3, THUMPD3, GPR79P, ZNF778, PRPF18, LASP1NB, PFN1P4,
CSPG4P11, RP11-407P15.1, RP11-23J9.7, ANKRD20A5P, RFX4, ZNF701, MED6, ULK4P2, CTD-2116N17.1, KDM8, RP3-465N24.5, AC009120.3, CH17-478G19.2, RP3-461F17.3, CC2D2B, ANKRD18CP, RP11-50E11.2, CD99P1, AC004381.8, CERS6, LMLN, AGAP5, RNY4P13, TPTE, LRRC37BP1,
NBPF1, RP11-111F5.5, CTD-2666L21.1, CST13P, TRGV1, SUGT1P1, XX-FW81066F1.2, SDHAP1, RP11-611O2.3, DNAAF4, C16orf82, RRN3P2, CXorf51B, PFN1P3, RP11-402G3.3, BMS1, TUBA3C, TMEM231, INSL6, RP11-128B16.5, UBE2Q2P1, HEATR4, RP13-33H18.1, RP5-937E21.8, CCDC196,
LRRC37A6P, MATN1, LCORL, HSFY2, ERCC4, AC096579.13, GAPDHS, DEFB109D, SEPTIN14P19, RP11-894J14.5, ADRB3, MKRN3, PPP1R2P1, AC016582.2, AC005779.2, ALX3, H2BC1, CTD-2547E10.6, AF011889.5, RP11-343C2.7, AP000304.12, TSSK1B, RP11-113D6.10, MOCS3, VPS11,
CH17-270A2.2, NBPF5P, RP11-402G3.5, GPN1, RIOX1, GS1-259H13.13, AC010547.9, ZBTB45P1, PPP1R2B, AC130709.1, RP11-1223D19.1, PDXDC1, BEND3P1, ZNF813, RP11-23J9.6, TRPC5OS, LA16C-306E5.2, RP11-55J15.2, INHCAP, RP11-690I21.3, RBM4B, SPTLC1P1, ANOS2P, ADAM7, TRGV2,
AC007875.2, SLC30A5, ALG1L2, WARS2, TAOK1, RNASE11, DIRC3, RP11-252A24.2, AC025263.3, RP3-511B24.5, PFN1P6, CATSPERZ, KDM4A, RPS21P4, RP11-141C7.2, CSNK1A1, BEND3P3, RP1-302G2.5, HCG22, MIPEPP3, ZDHHC4, CTD-2313N18.7, RXYLT1, USP3, HMBOX1,
AC000095.12, HCG27, PFN1P8, AC008132.13, XXBAC-BPG32J3.20, ST3GAL1P1, OR5BK1P, CCDC200, RP1-172N19.1, RPL23AP87, RP11-795F19.5, CSPG4P10, RP11-303G3.6, ENPP7P1, RP4-614O4.11, GLUD1P2, RP11-123K3.4, ZNF154, AC010980.2, MRPS31P5, RP11-69H7.2, RP11-322N21.2, ERCC8, RP11-6B6.3, ADAM20P1,
KCTD11, DEFB109B, RP11-73B2.6, LINC01347, CSPG4P5, FUT4, PSPC1P1, RP11-1023L17.1, GHRL, ZNF415, CTD-2311M21.2, EMG1, GCSHP3, RP11-885B4.2, CCDC180, PKD1L3, NOL12, ZFP92, RP11-206L10.8, PGBD4P3, TMEM191C, MED27, C6orf47, MICE, RP11-756A22.7
